Relations of Homo sapiens CHRNA2 in curated interaction databases, through Pathway Commons

CHRNA2 interacts with CHRNB2 (HPRD) [PMID 8906617]; CHRNB4 (HPRD) [PMID 8906617].
CHRNA2 is in a complex with CHRNB4 (CORUM) [PMID 8906617].